PD093943
Homo sapiens, Probes & Drugs

Targets (7):
- HTR1D (5-hydroxytryptamine receptor 1D): biochemical pActivity 8.19
- HTR2A (5-hydroxytryptamine receptor 2A): biochemical pActivity 5.21; cellular pActivity 8.22
- HTR2B (5-hydroxytryptamine receptor 2B): biochemical pActivity 7.48
- HTR2C (5-hydroxytryptamine receptor 2C): biochemical pActivity 5.49
- REP: biochemical pActivity 7.1
- SLC6A4 (solute carrier family 6 member 4): biochemical pActivity 6.86
- TRPR: biochemical pActivity 4.54
